PNPT1
Homo sapiens, Harmonizome dataset Pathway Commons Protein-Protein Interactions

polyribonucleotide nucleotidyltransferase 1. The protein encoded by this gene belongs to the evolutionary conserved polynucleotide phosphorylase family comprised of phosphate dependent 3'-to-5' exoribonucleases implicated in RNA processing and degradation. This enzyme is predominantly localized in the mitochondrial intermembrane space and is involved in import of RNA to mitochondria. Mutations in this gene have been associated with combined oxidative phosphorylation deficiency-13 and autosomal recessive nonsyndromic deafness-70. Related pseudogenes are found on chromosomes 3 and 7. [provided by RefSeq, Dec 2012] (NCBI Entrez Gene Database, 87178)

Link: http://www.ncbi.nlm.nih.gov/gene/87178
Set type: interacting protein
Association: protein-protein associations from low-throughput or high-throughput protein-protein interaction data
Measurement: association by data aggregation

Genes (236):
AARS2, AASS, ABCB7, ACAD9, ACADVL, ACOT9, AFG3L2, AGK, AIFM1, ALDH18A1, ALDH1B1, ALDH1L2, ALDH2, AP2M1, ATAD3A, ATAD3B, ATP5F1A, ATP5F1B, ATP5F1C, ATP5MG, ATP5PB, ATP5PD, C1QBP, CHCHD1, CLPX,
COQ8A, COX4I1, CPT2, DAP3, DBT, DDX28, DHX30, DLD, DNAJA3, DPY30, ECH1, ECI1, ERAL1, ERLIN2, ETFA, FARS2, FASTKD1, FASTKD2, FLAD1, GADD45GIP1, GATC, GLDC, GLUD1, GRPEL1, GRSF1,
GTPBP10, HADHA, HARS2, HDHD5, HK1, HNRNPDL, HSD17B10, HSPA1B, HSPA9, HSPB1, HSPD1, IGF2BP2, IMMT, ISCA1, KARS1, LETM1, LONP1, LRPPRC, MALSU1, MCAT, MCC, MCCC2, MCU, ME2, METTL17,
MMAB, MMUT, MOV10, MRM1, MRM3, MRPL1, MRPL10, MRPL11, MRPL12, MRPL13, MRPL14, MRPL15, MRPL16, MRPL17, MRPL18, MRPL19, MRPL2, MRPL20, MRPL21, MRPL22, MRPL24, MRPL27, MRPL28, MRPL3, MRPL32,
MRPL37, MRPL39, MRPL4, MRPL40, MRPL41, MRPL43, MRPL44, MRPL46, MRPL47, MRPL48, MRPL49, MRPL50, MRPL51, MRPL54, MRPL55, MRPL58, MRPL9, MRPS10, MRPS11, MRPS14, MRPS15, MRPS16, MRPS17, MRPS18A, MRPS18B,
MRPS2, MRPS21, MRPS22, MRPS23, MRPS24, MRPS25, MRPS26, MRPS27, MRPS28, MRPS30, MRPS31, MRPS34, MRPS35, MRPS5, MRPS6, MRPS7, MRPS9, MRRF, MTG1, MTIF2, MTPAP, MTRES1, NCAPD2, NDUFA13, NDUFA9,
NDUFAF3, NDUFS1, NDUFS2, NDUFS3, NDUFS8, NDUFV1, NGRN, NIPSNAP1, NME4, NOA1, NSUN4, NUCLEOLIN, NUP107, NUP153, NUP214, OAT, OXA1L, PARS2, PCCB, PDK3, PDLIM1, PGAM5, PHB1, PHB2, PMPCA,
PMPCB, POLDIP2, POLRMT, PRDX4, PRDX5, PRKCSH, PRORP, PTBP1, PTCD1, PTCD3, PUS1, PUSL1, PYCR2, RANGAP1, RARS2, RBFA, RCC1L, RPUSD3, RPUSD4, SARS2, SDHA, SFXN1, SHMT2, SIRT7, SLC25A1,
SLC25A10, SLC25A11, SLC25A12, SLC25A13, SLC25A18, SLC25A3, SLC25A4, SLC25A5, SLC25A6, SLIRP, SSBP1, STOML2, SUCLA2, SUPV3L1, TARS2, TEFM, TFAM, TFB1M, THNSL1, TIMM21, TMLHE, TOP1, TRAF6, TRMT10C, TRUB2,
TUFM, TWNK, UBC, UQCRC1, UQCRC2, UQCRFS1, VARS2, VDAC1, VDAC3, YARS2, YME1L1
